Transcription factor: FOXP2 (forkhead box P2)
Species: Homo sapiens
Database: ChEA3 tissue library, ovary
Content: genes co-expressed with the factor in samples of this tissue

Co-expressed genes (300):
PNLIP, PRAMEF14, OR2B6, RSPH10B2, PRAMEF34P, OR1J2, MYO5BP2, GML, C12orf42, RALYL, MYO3B, RPS7P11, STK31, ABCC13, PSG10P, RP4-801G22.3, RXRG, DMRTC1B, TRBV29-1, RSPH10B, MYF5, ADH7, TEKT3, TRIM51HP, MS4A14,
PSMD10P2, RP11-182N22.7, RP11-472B18.1, OPALIN, C20orf173, CTD-2290C23.1, TYR, RP11-701P16.3, OR2AG2, DMP1, SPACA7, CDH10, EFCAB8, GAD1, MKRN9P, CTD-2501B8.5, CCNB3, OR52A1, LLPAC-136A2.1, PRMT8, OLA1P2, RPL7P25, SLC2A7, SMARCE1P3, MTND1P3,
MTCYBP24, TRPM1, RP11-22C8.1, ATP5MGP2, OSBPL9P4, ELOCP3, MTATP6P17, RP11-1100L3.4, UBE2F-SCLY, RP11-443I9.1, RP11-747H12.3, OR2S2, RBM22P7, PLA2G12AP2, RP11-521C20.1, RPL34P27, IGHVII-53-1, RP11-97F8.1, UBE2V1P9, RP11-266I3.8, RPL19P1, AC024082.3, SRSF10P1, RPS3AP14, RPL7L1P11,
GHC-1077H7.2, RP11-379B18.1, RBM22P6, SLN, RPL21P135, RP11-388G3.1, DRAXINP1, HSD3BP4, RPL7L1P12, CRYBA4, KRT18P27, RP11-478C6.1, RP1-315G1.1, IL27, CCT7P1, SMC1B, OR8B9P, RBMS2P1, RP11-115P21.1, GUSBP8, USP12PY, SULT1C5P, OLAH, CTC-559E9.6, ABCA13,
AC003045.1, AICDA, GRID2, SULT1E1, MTND4P21, SIRAL2, SMAD1, ATCAY, MTND2P5, RP11-14I17.1, RP11-819M15.1, CTC-458A3.1, OR7E4P, AC006987.6, RP11-768G7.1, RP11-164H5.1, RP11-159H20.3, FTHL17, MTND5P1, DMRTC1, CCDC141, RP1-309K20.6, INSL6, USP26, NT5DC4,
CTB-23I7.3, FUT1, TRPV6, SLC22A9, RBMX2P5, AC007279.2, SYCP1, RBBP8P1, CLEC1A, NF1P4, DDX6P2, KCNU1, MKRN4P, CIR1P1, PJVK, FAM181B, ANKRD36BP2, CTD-2554C21.2, CYP3A43, DQX1, DRC11L, GPR156, DYDC1, TBC1D28, RPL7AP60,
NPHS1, ZNF536, OSTCP2, AC063976.7, CADM1, VDAC1P8, CTD-3092A11.3, ZNF781, CCR6, RXFP2, ARHGEF38, IP6K2, MALRD1, SLC7A15P, LRRIQ4, OPRM1, ZC3H12B, FKBP4P6, SLC13A1, SERPINA2, AGGF1P8, RPSAP33, CCDC102B, DBF4B, SLC32A1,
RP11-1021N1.1, MYL7, NLRP2B, P4HA3, RP1-131F15.2, RP11-449L13.2, RP11-632K21.3, PRSS3P2, RP1-40G4P.1, ADAM29, KRT8P39, NBPF14, DPY19L2P4, CCNHP1, CAMKV, RP11-362F19.2, HMGB1P8, PQBP1, LRRC52, KHDC1L, TRGC2, SLITRK2, CEP126, RADIL, GXYLT1P4,
LHX3, CHST8, TRIM73, CD96, NAP1L6P, DIRAS2, KRTAP9-6, RPL34P1, CYP4F8, DNM3, ENPP7P2, PLK4, ZCWPW2, GXYLT1P3, OR2G3, STOML1, AC006026.1, HNRNPA1P6, ARL17B, LINC02898, ANKRD30B, ITPRID1, ARSF, FAM91A3P, GNRHR,
DGKK, NPIPB8, AGMO, ITGA8, REXO1L6P, SIX2, ENKUR, AC008132.13, BCLAF1P2, RP11-471G13.5, AURKC, AF186192.5, ARIH2P1, TUBB8P9, VWA3B, KLHL1, ABHD18, GPR4, PLCXD3, MCOLN2, RP11-551L14.8, TMC2, NOSTRIN, KDM5D, FAM135B,
CDK5R2, SRSF12, CTC-559E9.12, CATSPER2P1, LGSN, ZNF233, REP15, MOV10L1, MAGEB18, CRB1, SPEF1, SPMIP5, ADGRV1, ERVW-1, DNAH9, SORCS1, QTMAN, AC002310.17, RP11-147B8.4, PKD2L2, CPLX4, RP11-820K3.3, SEPTIN10P1, RP11-403D15.1, KRTAP21-2,
LGI1, ANKRD13C-DT, WDR87, U51561.1, EML6, PPP1R36, TMEM163, RIC3, AL360294.1, NFXL1, COL19A1, FAM133DP, CASP4, KHDRBS2, OR5P1P, DGKI, PRSS42P, CTD-2311M21.2, GCNT4, LSG1, POPDC2, MTF1, HVCN1, RBMX2, NBPF10
